Organism: Homo sapiens
Source: ChEA3, ReMap ChIP-seq library
Content: genes near the strongest ChIP-seq peaks of the factor, merged over experiments

Putative targets (1454):
H2AC7, H2BC7, H4C5, H2BC8, H3C4, H2AC8, H3C6, H4C4, H1-3, H4C6, H4C7, H3C7, H2BC9, MT-TG, MT-ND3, MT-TR, MT-ND4L, MT-CO3, MT-ND4, MT-ATP6, MT-ATP8, MT-TK, MT-CO2, MT-TD, MT-TS1,
MT-CO1, MT-TY, MT-TC, MT-TN, MT-TA, MT-TW, MT-TH, MT-TS2, MT-ND2, MT-TL2, MT-TM, MT-TQ, MT-ND5, MT-TI, MT-ND1, MT-TL1, H3C10, H2AC14, H2BC14, H2AC13, MT-RNR2, MT-TV, H2BC13, MT-ND6, MT-TE,
MT-CYB, H3C12, H2AC17, H2BC17, MT-RNR1, MT-TF, H4C13, H3C8, H3C11, MT-TT, H2BC10, MT-TP, NEK8, TLCD1, ZIC2, SNORD4B, SNORD42A, SNORD4A, H4C11, RNU7-26P, H4C8, H1-5, SNORD42B, RPL23A, H2BC6,
RAB34, H2AC16, H4C12, CIRBP, TRIM71, CIRBP-AS1, TENT5B, SNORD12, CLDN9, SNORD12B, SNORD28, SNORD27, SNORD26, SNORD30, SNORD25, SNHG1, SLC3A2, SNORD22, H2BC15, TNFRSF12A, H2AC15, CLDN6, MIDN, ZIC5, SNORD12C,
MAST1, ZNFX1, MALAT1, RTBDN, ZFAS1, THOC6, HCFC1R1, FOXH1, PIH1D1, ALDH16A1, PPP1R16A, GREP1, LINC00554, PROCA1, TRAF4, RNASEH2A, PRDX2, TRNP1, KIFC2, FAM174C, ZFTRAF1, PPM1N, FLT3LG, RTN2, CTDNEP1,
ELP5, SLC17A7, RPL13A, SNORD32A, H2BC5, FOSB, SNORD33, SNORD34, GABARAP, CLDN7, SNORD35A, PHF23, ERCC1, MTX1, PKMYT1, THBS3, PTMA, JUNB, RPS11, H2BC12, H2AC12, MIR92B, TRIM41, SCYL1, MIR4638,
MIR3143, H4C9, SNORD35B, H1-4, ATP5F1D, EFEMP2, DVL2, CLP1, HNRNPAB, YPEL4, CTSW, MUC1, ID3, VASP, CFL1, SLC2A4, MIR150, WDR74, RNU2-2, YBX2, MIR1244-1, EIF5A, FIBP, H2AC11, MYL6,
HMGN4, MIR5684, LETM2, H2BC11, CCDC85B, PPP1R14B, MYL6B, MUS81, ADAMTSL4-AS1, TRIM7, MIR130A, TNRC18, GPS2, PLCB3, PTOV1-AS2, FKBP2, SHC1, CKS1B, DDA1, MIR4258, ABHD8, CBARP, RN7SL600P, PFN1, GPT,
ENO3, ZFP36L2, ZFP36L1, RHOF, MIR6794, LINC01126, RN7SL473P, FCGRT, FLAD1, MCL1, LINC01089, MIR4749, PAQR4, CBX8, SETD1B, MIR324, BICDL2, ANO8, HLA-DMA, GTPBP3, OTX2, BRD2, PER1, NSD3, HES7,
VEGFB, SLC33A2, STUB1, MIR6883, PTOV1-AS1, JMJD8, RPLP2, PIDD1, SLC25A22, TUBB, IER2, STX10, GPR137, RHBDL1, DLG4, TMC4, PTOV1, PANO1, SNORA52, LENEP, DNAJC4, OTX2-AS1, ALOXE3, PYGO2, WDR24,
H4C2, MDC1, H4C1, CHMP2A, MIR6807, FBXL16, PPFIA3, C19orf73, PRMT1, ID1, MIR6088, VAMP2, H3C1, KREMEN2, MIR5088, MIR3193, COPS6, NEURL4, TBC1D17, H3C2, HNRNPA1, RHOT2, TRIM28, CBX5, MRPL34,
UBE2M, LINC01962, PNPLA2, TRPT1, MZF1-AS1, MIR25, ACADVL, MIR93, CEND1, RN7SL525P, MIR106B, RPS2, CNN2, SNHG9, SNORA78, NUDT22, SPAG7, SNORA64, RNF151, MIR4647, SNORA10, MIR4530, GFY, STX5, METRN,
FOS, SNORD96A, SLC25A11, AHDC1, EFNA2, PNKP, MIR23A, MIR27A, MIR24-2, PTH2, H2AC4, TBL3, AKT1S1, RNF167, MIR3188, PLEKHG2, OR2B2, NFE2, ZFP36, COPZ1, LTBP4, ABCA7, JUND, NPM1, MIR6864,
SLC35B2, CEP95, NDUFB10, H1-1, ZBTB7B, SNORD95, RCOR2, MIR6865, ESYT1, SSTR1, ZC3H10, MIR3912, ADM5, BORCS6, BEST2, PRKCG, HSP90AB1, LIN7B, MIR5047, MIR3064, KDM6B, SET, ZNF3, TPI1, IRF3,
SKIDA1, ZBTB45, PHYKPL, TPM1-AS, MIR92A1, AP4M1, RNU6-2, RN7SKP64, MIR19B1, DBN1, MLLT10, RPL3L, TMEM107, DDX5, MIR20A, MCM7, TMEM259, BCL2L12, MIR19A, MIR5188, BAD, MIR18A, RPL41, MIR17, ANTKMT,
MAP3K6, LRRC23, RGL2, SNORD118, NOXO1, GFER, UBC, LENG1, RN7SL619P, HSF4, CPT1C, NOL3, FOSL1, HNRNPU, TPM1, GET3, RECQL4, SERTAD1, LRRC14, POLG2, TONSL, ZIC1, MIR935, MBOAT7, TSEN34,
TRIR, MYADM, MIR7111, EML2, TRADD, RCN3, FBXL8, TMEM88, ZNF213-AS1, CACNG8, TAPBP, ST6GALNAC4, EML2-AS1, EMD, SNORA33, GAPDH, CRACR2B, SNORD100, NR1D1, PBXIP1, RPL10A, ZNF213, HMGA1, SNORD50B, HMGN2,
TAF6L, FZD7, MIR17HG, USHBP1, PKN3, SNORD101, MIR21, LZTS2, ATF4, SYNGR3, RNA5SP195, SEMA3B-AS1, FCN3, SEMA3B, RPS12, MIR6834, SNHG5, MZF1, ANKLE1, FLNA, SOCS3, ZFTA, NR1H2, MIR3960, ARHGAP45,
CYB5D1, ACAP1, WDR46, CDK9, MMP25, WDR90, PFDN6, H2AC6, RPL10, AURKB, MIR330, MIR301B, FPGS, KCNK4, H2BC4, MIR130B, ZNF296, RACK1, GEMIN7, MARK4, ZDHHC5, CD24, FGF18, ACTB, MSL1,
DBP, IQCN, MIR6835, MATR3, SHMT2, SNORD37, LINC00324, SIL1, RN7SL836P, KCNC3, ZBTB22, PDLIM7, RPL18, USP5, CDCA3, ZIC4-AS1, FBXL18, MATCAP1, MIR6873, SPHK2, YIF1A, NANOS3, SDF2L1, SNORA70, TMEM179B,
TNPO2, CNIH2, EEF2, TRIM46, MIR647, DAPK3, KRTCAP2, UCKL1, UCKL1-AS1, HOOK2, MIR1914, SNORA68, NFKBIE, PIP5KL1, RPL18A, SERTAD3, ZNF784, HAGHL, CCDC78, TMEM151A, CRABP2, MIR4257, ODAD1, CBX2, SNORA57,
CSKMT, SPATA20, ZNF580, C11orf98, MIR6872, NAA40, EMP3, ZNF581, RNU6-450P, LINC01220, IRF2BPL, CATSPERZ, COXFA4L2, MIR6748, UQCC3, MAF1, HCG11, SH2D3C, PCOLCE-AS1, CYC1, NAB2, LRRC24, NEMP1, LBHD1, CCN2,
RAB1B, GRIN3B, SNORA7A, RN7SL461P, ATN1, ZNF205, GBA1, RPL32, COX20, PCOLCE, GP1BA, CD164L2, CCDC106, SPSB2, RNU6-927P, RNU6-1204P, ESRRA, MIR4738, RNU6-384P, UNK, HRC, UBXN1, ZIC4, TMEM223, GATD1,
SHKBP1, L1TD1, MIR5787, LDB1, FLOT1, RN7SL2, IER3-AS1, EFNA4, PCDH1, SACK1E, MIR6514, H2BC3, MIR4754, RPS5, TRIP10, EFNA3, TONSL-AS1, H3-3B, RASIP1, WDR97, PDZD7, GPR108, C8orf82, SFXN3, PPP1R13L,
PAIP2, CD151, POLR1G, SOX12, SHARPIN, ZNF865, DNAAF3, CDKN2D, C12orf57, MSRB1, GNAI2, SNORA73B, SRSF3, CREB3L4, ZNF775, HSPA1B, RNU7-1, LINC02288, BICRAL, SMARCC2, ENO2, SLC39A1, MIR6791, ADAMTSL4, TM7SF2,
EXOC3L1, RPS9, ST6GALNAC6, MDC1-AS1, KLF16, TFAP4, MIR6737, LRCH4, POLR2G, TBCC, SAP25, LSMEM2, SNORA73A, MIR4750, DHDDS, KRI1, RNU7-154P, MOSPD3, RPS19BP1, PA2G4, CA11, ZNF837, IER3, FBXO24, DAXX,
MAP3K11, CACNG6, GIT1, H3C3, INTS5, GALK1, LINC01977, PCNX3, ABHD17A, HSD17B14, MGAT4B, SLC34A1, NUDT8, MAP7D1, TRAPPC3, RAB3A, SQSTM1, ACTG1, GIPR, SNORD72, LRRN4CL, VGF, MIR5004, PTPN6, IGF2BP1,
MCOLN1, MIR181C, FIZ1, RNU6-950P, MIR367, RN7SL560P, FTL, EPN3, NES, MIR302D, MIR181D, PPRC1, B3GNT9, MIR302A, SNHG3, RCC1, MIR302C, CCDC116, RNU6-118P, SNHG32, TRPM4, MIR302B, IRF2BP1, E2F4, MIR6893,
TMEM151B, H2AX, EPS8L1, ANKRD13B, MIR6800, TOR2A, SYNGAP1, DPM2, RN7SL499P, IZUMO1, B3GALT4, BCAT2, SNORD48, NHSL3, LINC01775, SPRED3, TMEM141, CHD2, CCDC183, HSPB1, RGS14, GGN, ZSCAN10, CBX3, ZNF358,
ILF3, GANAB, CRTC2, PRX, LTBP3, TNNI3, HCN2, ZNF524, MIR1908, ZSWIM4, ATP6V0C, MIR4690, MPV17L2, SIPA1, UPK2, LRRC2, RDH13, BABAM1, BCL9L, ILF3-DT, CCDC9, RPL37, PNPLA6, MIR4492, SRSF7,
HNRNPA2B1, MAT2A, LMNB2, GEMIN6, GLI1, CACNG7, CUTA, ZNHIT2, FGFR1, HMBS, JAK3, PRR7-AS1, CD63, MAD2L2, PTRH1, DRAXIN, DNASE2, SNORD41, WRAP53, E2F2, MGRN1, TP53, ZCCHC3, CDC42EP4, SLC5A5,
SNORD52, YDJC, UBALD1, TPT1-AS1, TPT1, SOX2, WDR18, SMIM29, MIR4653, IRX2-DT, IRX2, U2AF2, NXPH4, BSG, SNORA31, FBXW9, MIR642A, C2CD2L, INO80B, INO80B-WBP1, NAPRT, RPL38, PPIL2, RAD23A, NASP,
SYT5, BCL6B, MIR3175, RNF225, SEPHS1, IFFO1, OAZ2, CRIPTO, RTKN, HSPA1A, RNU6-502P, GEMIN7-AS1, ISG20L2, AMDHD2, TTYH2, METTL25B, RABL6, ARHGEF19, HOXD12, HOXD11, PRR7, MCRIP2, ZNF512B, WBP1, REX1BD,
HSPA1L, MIR320E, MROH6, TRA2B, MIR1915HG, PRKD2, SLC35A2, ZBTB2, TSLIG3C, CCDC183-AS1, ZNRD2-DT, MRPL43, ZNRD2, MDS2, AGPAT1, MIR497HG, PPP1R37, METTL26, RNF5, TWNK, TRMT112, PRDX5, PIM2, AMPD3, NDUFV1,
C3, NDUFV1-DT, SCAMP4, PWAR1, GPAA1, NOP53-AS1, CHASERR, PSMD8, MIR1915, ADAT3, MIR6721, FAM89B, HOXD10, IGF2BP3, ZGRF1, B4GAT1, BRMS1, LARP7, FANCG, CACNA1G, NXF1, BAX, MIR1229, PIGO, RN7SL236P,
PPAN, B3GAT3, GPR84, PPAN-P2RY11, ENTREP3, SNHG14, NACC1, LEMD1, CNPY4, ADM, HM13-AS1, RN7SL3, SNORD105, MIR6833, VPS52, SNORA75, MIR497, RPS18, TAF6, GDF11, SNORA74A, MRPL24, MIR135B, IFRD2, ZBTB3,
MIR195, SNORD105B, RNU2-62P, MED29, ANGPTL6, FSCN2, SNORD20, SIN3A, SERPINH1, PAF1, POLR2E, WDR83, CITED2, RN7SL657P, MAN2B1, PYGM, TTC16, RNU6-826P, MRPL20, P2RY11, TRMT1, FEV, RPS16, NEMF, IGFLR1,
AP1S1, CAMTA2, SNX32, SPRY1, CD248, RASSF1-AS1, SPATA2L, LINC01816, HES3, MIR637, VPS11, CCNL2, TMEM198, SUPT5H, LMNA, CHPF, PRRG2, RN7SL688P, CACNA1G-AS1, SNORD83A, SNORD83B, EHBP1L1, GADD45GIP1, EGFL8, MIR6515,
MTA2, PCBP1-AS1, MEX3A, GPR3, INHBE, MRPL49, GRIN2D, LMAN2, GNG3, CDIP1, IVNS1ABP, FERMT3, ICMT-DT, SNORA74D, NAA80, DHPS, HOXD13, HYAL3, RIN1, SNORD107, FGF11, ICMT, EML3, NAT16, QTRT1,
RASSF1, LIN28A, AP1M2, FLYWCH2, ZMYND10-AS1, SF1, FAU, ROM1, LINC02560, TMEM102, C1QTNF5, WDR83OS, TIGD5, JTB, MIR4726, FUT1, STOML2, LSM2, SNORD43, PSENEN, FGF21, MAMSTR, MIR6847, RNU5E-4P, TUT1,
SLC27A5, CALR, SNORD68, U2AF1L4, RNU5E-1, EEF1D, NR4A1, C20orf96, AGER, CTDSP2, TUSC2, RPSA, SPACA4, HYAL2, NFE2L1, GCAT, PEX11G, BACC1, KCTD11, SNHG4, TEAD3, CCL27, KDELR1, KMT2B, MIR152,
RNF26, RMND5B, FANCE, RPL13, GADD45B, GNB3, PRRC2B, COPZ2, MIEF1, FGR, CRYBA2, ZNF584, BBC3, SNORD23, BSCL2, DPAGT1, PCYT2, MIR3132, RASGRP2, KLC2, NEU1, BAIAP3, PWAR5, SNORD64, RDH5,
SNORD82, RPL3, SIRT7, MYPOP, CIAO3, LINC00608, TAFAZZIN, LSM4, RASSF7, H1-10-AS1, DDX3X, LMNTD2, MOGS, POP7, SIX3-AS1, SIX3, SNORA6, H1-10, ADISSP, HYOU1, BAG6, EXOSC4, KLF1, ELMO3, APOM,
SLC25A6, C6orf47-AS1, SNORA65, SLC29A2, PXN-AS1, RPLP0, IL11RA, MLLT6, C6orf47, MAFG, LINC01833, MILIP, BTBD2, NPB, CSNK1E, IRX5, RN7SL744P, ARHGEF19-AS1, RN7SL402P, SNORD108, SNORD65, LINC01556, ADAM15, DNASE1L1, SHD,
PFAS, VCP, REPIN1, TOB2, SCAMP3, RPL12, CASC3, FADS2, ZMYND10, PRCC, MIR4489, LRSAM1, VCL, CTC1, CARD6, H1-0, AGRN, TMEM258, UGP2, TMSB4X, SNORD88C, SNORD88A, SNORD88B, CRNDE, MFSD12,
FEN1, REXO1, MIR611, CATSPERH, LTC4S, SOX13, GIGYF1, VPS51, RNASEK-C17orf49, BUD31, TIMM17B, PDAP1, DDIT4, CEMP1, HNRNPA0, RN7SL353P, TOB1-AS1, SRF, PQBP1, ABHD11, PHF13, RNASEK, MFRP, C19orf48P, ALOX12-AS1,
HMG20B, HMGA1P4, SYTL1, RGL3, VPS28, SNORD49A, PYCR3, MIR3178, MED24, ZNF628, PARP16, NOSIP, NECTIN2, KLHL21, LRRC56, SELENOW, ISOC2, PCBP2-OT1, HRAS, MIR148B, PCBP1, LIN37, SNORA62, KCNK7, TMEM109,
LINC00106, SNORD49B, MIR6832, EEF1A1, MIR1238, SPEF1, VPS9D1-AS1, DAND5, APC2, STAC3, TFE3, CISD3, TOB1, MIR4444-1, PBX2, PDE4C, RELB, HNRNPA3, TMEM143, PIM1, TNNT1, NHP2, JUN, JUN-DT, CDT1,
RNU7-140P, GSK3A, HYAL1, MIR589, SYNGR4, DDIT4-AS1, HNRNPF, ZBTB9, TMEM132A, SNHG29, PRR12, UBXN6, SPEM2, FARSA, NPHS1, MIR210, ZNF34, H1-2, MRPL53, MIR210HG, SNORA3B, RNA5SP440, RNU5B-1, NOP53, SLC18B1,
INAFM1, ITGA7, BLOC1S1, PHF1, KLF6, MIR375, HDGFL2, FLYWCH1, GPX4, PTPA, CD68, MPDU1, MBLAC1, SLC16A13, APRT, CRAT, MIR4292, FSD1, SAXO5, CHRNB1, MIR6850, CENPB, GCDH, CDC25B, ALPG,
C19orf25, RNU5A-1, OR1F1, CYTH2, CYB561D2, RPL8, MMP25-AS1, SNORA3A, POLR2L, MEF2C-AS2, SCGB3A2, H2AZ1, CELSR3, HEXIM1, TMIGD2, DCST1-AS1, RN7SL390P, MID1IP1-AS1, NPRL2, SHFL, SNORA67, CSNK2B, MIR328, SLC12A9-AS1, PPT2-EGFL8,
IFI30, TRIP6, NRM, TSPAN4, TBX10, HAPLN3, GALR3, THRA, APLP1, ALYREF, NEAT1, PHF21A, TFAP2A, LINC02585, SNORD10, PPT2, MIR6875, ESRP2, SLC22A31, YJU2, FBRS, GALT, RPS14, TMEM95, MIR4734,
FARSA-AS1, SYNCRIP, FOXP4-AS1, TGIF2-RAB5IF, SIGMAR1, E2F1, MIR3190, MYNN, PRR14, TMEM277P, PRRT1, ZNF598, CHMP4A, MDP1, LINC01703, TGIF2, RN7SL395P, TMEM253, DLGAP4-AS1, SPEM1, ANAPC11, DOK3, RPL27A, NPW, CXXC5-AS1,
MKNK2, DNAJB14, KCNN1, C8orf58, MIR4728, H1-6, BICDL3P, KCNIP2, ZFPL1, RNU6-611P, CDCA5, PLA2G15, MARS1, SNORA48, CCDC120, GSDMD, MIR7-1, GPANK1, DMPK, EVX2, ZNF778, ACTRT3, ATG4D, LRRC8E, SIX5,
DENND4B, AJM1, PHPT1, TULP2, SOX15, AGAP2, PLPPR2, FBXO6, EHMT2, EEF1G, EFNB3, CXXC5, MID1IP1, C2, RNA5SP463, PPP1R15A, ASMTL-AS1, RAB24, LINC02166, PRELID1, MIR425, MED25, NUCB1, NDUFAF3, MIR191,
WFIKKN1, MIEN1, MAMDC4, ZMYND8, NRARP, EIF3G, SLC12A5, EIF4A1, ELK1, H3-3A, THAP3, ERF, MIR5695, RN7SL15P, SLC12A5-AS1, MIR7114, CCAR2, SYCE2, MARCKSL1, RPS15, HSD17B8, TTC31, GGA3, RNU6-317P, TRIM52,
MMP15, HOMEZ, PTGES3, HNRNPL, MAP3K14-AS1, FOXP4, TLE6, ERBB3, LINC01569, RN7SL364P, DHDH, TRIM52-AS1, RNA5SP473, MRPS7, CCDC142, BCL2L2, PPP1R3E, ACP4, PRR36, ZNF414, MAP2K7, FTH1, BST2, ABHD14A-ACY1, BISPR,
MVB12A, TFAP2A-AS1, SURF2, SURF1, FUZ, PHRF1, TSPAN31, SNORA38, MIR219A1, SLC8A2, PRKCSH, RAB13, PCBP4, ZNF219, CCDC51, TMA7, ATRIP, ZNF319, DALRD3, RING1, SLC44A4, EHMT2-AS1, PGS1, CRIP1, HEXIM2,
RXRB, ZNF184, MARCHF9, PHLDB1

Transcription factor: SP4 (Sp4 transcription factor)
